# TG(16:1(9Z)/18:3(9Z,12Z,15Z)/24:1(15Z))

Organism: Homo sapiens
Source: Harmonizome dataset HMDB Metabolites of Enzymes
Set type: metabolite
Association: protein-metabolite associations by manual literature curation
Measurement: association by literature curation

Genes (34):
- APOA1 (apolipoprotein A1)
- APOA4 (apolipoprotein A4)
- APOA5 (apolipoprotein A5)
- APOB (apolipoprotein B)
- APOC3 (apolipoprotein C3)
- APOE (apolipoprotein E)
- CD36 (CD36 molecule (CD36 blood group))
- CEL (carboxyl ester lipase)
- CES1 (carboxylesterase 1)
- CETP (cholesteryl ester transfer protein)
- CPT1A (carnitine palmitoyltransferase 1A)
- CPT1B (carnitine palmitoyltransferase 1B)
- CPT2 (carnitine palmitoyltransferase 2)
- DGAT1 (diacylglycerol O-acyltransferase 1)
- DGAT2 (diacylglycerol O-acyltransferase 2)
- LIPA (lipase A, lysosomal acid type)
- LIPC (lipase C, hepatic type)
- LIPE (lipase E, hormone sensitive type)
- LIPF (lipase F, gastric type)
- LIPG (lipase G, endothelial type)
- LPL (lipoprotein lipase)
- MGLL (monoglyceride lipase)
- MOGAT1 (monoacylglycerol O-acyltransferase 1)
- MOGAT2 (monoacylglycerol O-acyltransferase 2)
- MOGAT3 (monoacylglycerol O-acyltransferase 3)
- MTTP (microsomal triglyceride transfer protein)
- P4HB (prolyl 4-hydroxylase subunit beta)
- PLB1 (phospholipase B1)
- PNLIP (pancreatic lipase)
- PNLIPRP1 (pancreatic lipase related protein 1)
- PNLIPRP2 (pancreatic lipase related protein 2 (gene/pseudogene))
- PNPLA3 (patatin like domain 3, 1-acylglycerol-3-phosphate O-acyltransferase)
- PNPLA4 (patatin like domain 4, phospholipase and triacylglycerol lipase)
- SLC27A1 (solute carrier family 27 member 1)

Link: http://www.hmdb.ca/metabolites/HMDB48925
